Organism: Xenopus tropicalis
Source: Gene Ontology annotations
Aspect: cellular component
Evidence codes: IBA biological aspect of ancestor

Genes annotated directly (2):
- haus6 (HAUS augmin like complex subunit 6): is active in, IBA
- haus2 (HAUS augmin like complex subunit 2): is active in, IBA

GO term: mitotic spindle microtubule
Any microtubule that is part of a mitotic spindle; anchored at one spindle pole.
Identifier: GO:1990498
Parent terms: is a spindle microtubule; part of mitotic spindle
